miR-148-3p/152-3p
Mus musculus, TargetScan Mouse

Method: predicted from conserved seed matches in 3' UTRs; 8mer sites are usually the strongest, then 7mer-m8 and 7mer-A1

Predicted targets whose best site is 7mer-1a (90):
- Adamts5 (ADAM metallopeptidase with thrombospondin type 1 motif 5)
- Adgrf5 (adhesion G protein-coupled receptor F5)
- Ammecr1 (AMMECR nuclear protein 1)
- Ankfn1 (ankyrin-repeat and fibronectin type III domain containing 1)
- Ap1g1 (adaptor protein complex AP-1, gamma 1 subunit)
- Arhgap20 (Rho GTPase activating protein 20)
- Atp6ap2 (ATPase, H+ transporting, lysosomal accessory protein 2)
- Baz2b (bromodomain adjacent to zinc finger domain, 2B)
- Bbx (bobby sox HMG box containing)
- Bcl7b (B cell CLL/lymphoma 7B)
- Calr (calreticulin)
- Camsap1 (calmodulin regulated spectrin-associated protein 1)
- Casz1 (castor zinc finger 1)
- Cbll1 (Cbl proto-oncogene like 1)
- Cckbr (cholecystokinin B receptor)
- Cdc25b (cell division cycle 25B)
- Cdk13 (cyclin dependent kinase 13)
- Cdkn1b (cyclin dependent kinase inhibitor 1B)
- Cers5 (ceramide synthase 5)
- Cggbp1 (CGG triplet repeat binding protein 1)
- Chpf2 (chondroitin polymerizing factor 2)
- Cnn1 (calponin 1)
- Crtc3 (CREB regulated transcription coactivator 3)
- Cux1 (cut-like homeobox 1)
- Dhx15 (DEAH-box helicase 15)
- Drgx (dorsal root ganglia homeobox)
- Dstyk (dual serine/threonine and tyrosine protein kinase)
- Dusp1 (dual specificity phosphatase 1)
- Dyrk1a (dual-specificity tyrosine phosphorylation regulated kinase 1a)
- Dyrk2 (dual-specificity tyrosine phosphorylation regulated kinase 2)
- Emx2 (empty spiracles homeobox 2)
- Ermp1 (endoplasmic reticulum metallopeptidase 1)
- Etnk1 (ethanolamine kinase 1)
- Etv1 (ets variant 1)
- Extl3 (exostosin-like glycosyltransferase 3)
- Fcho2 (FCH domain only 2)
- Fnbp1l (formin binding protein 1-like)
- Foxk2 (forkhead box K2)
- Fxyd3 (FXYD domain-containing ion transport regulator 3)
- Gatc (glutamyl-tRNA amidotransferase subunit C)
- Gtf2h1 (general transcription factor II H, polypeptide 1)
- Hcrtr1 (hypocretin (orexin) receptor 1)
- Hivep3 (human immunodeficiency virus type I enhancer binding protein 3)
- Itga1 (integrin alpha 1)
- Itgb8 (integrin beta 8)
- Kcnd3 (potassium voltage-gated channel, Shal-related family, member 3)
- Kcnq5 (potassium voltage-gated channel, subfamily Q, member 5)
- Kdm7a (lysine (K)-specific demethylase 7A)
- Kpna1 (karyopherin subunit alpha 1)
- Lnpep (leucyl/cystinyl aminopeptidase)
- Lrp4 (low density lipoprotein receptor-related protein 4)
- Macroh2a1 (macroH2A.1 histone)
- Mboat2 (membrane bound O-acyltransferase domain containing 2)
- Mecp2 (methyl CpG binding protein 2)
- Mex3c (mex3 RNA binding family member C)
- Mmp15 (matrix metallopeptidase 15)
- Mrps25 (mitochondrial ribosomal protein S25)
- Nfat5 (nuclear factor of activated T cells 5)
- Nfe2l1 (nuclear factor, erythroid derived 2,-like 1)
- Nova2 (NOVA alternative splicing regulator 2)
- Nt5c3 (5'-nucleotidase, cytosolic III)
- Pabir1 (PP2A A alpha (PPP2R1A) and B55A (PPP2R2A) interacting phosphatase regulator 1)
- Parpbp (PARP1 binding protein)
- Pnoc (prepronociceptin)
- Ppfia2 (protein tyrosine phosphatase, receptor type, f polypeptide (PTPRF), interacting protein (liprin), alpha 2)
- Ptgr3 (prostaglandin reductase 3)
- Ptpra (protein tyrosine phosphatase receptor type A)
- Rfx7 (regulatory factor X, 7)
- Sbno1 (strawberry notch 1)
- Sesn2 (sestrin 2)
- Sestd1 (SEC14 and spectrin domains 1)
- Slc39a13 (solute carrier family 39 (metal ion transporter), member 13)
- Sobp (sine oculis binding protein)
- Sox5 (SRY (sex determining region Y)-box 5)
- Stt3a (STT3, subunit of the oligosaccharyltransferase complex, homolog A (S. cerevisiae))
- Styx (serine/threonine/tyrosine interaction protein)
- Tanc1 (tetratricopeptide repeat, ankyrin repeat and coiled-coil containing 1)
- Tcf4 (transcription factor 4)
- Tmem127 (transmembrane protein 127)
- Tmem165 (transmembrane protein 165)
- Tnxb (tenascin XB)
- Trak1 (trafficking protein, kinesin binding 1)
- Ubxn1 (UBX domain protein 1)
- Usp47 (ubiquitin specific peptidase 47)
- Wapl (WAPL cohesin release factor)
- Zbtb16 (zinc finger and BTB domain containing 16)
- Zbtb7a (zinc finger and BTB domain containing 7a)
- Zc3h12c (zinc finger CCCH type containing 12C)
- Zdhhc7 (zinc finger, DHHC domain containing 7)
- Zfp804a (zinc finger protein 804A)

Predicted targets whose best site is 7mer-m8 (308):
Etl4, Hlf, BC005537, Wasl, Relch, Rasgrp4, Zbtb44, Ndst1, Fosb, Sos2, Slc25a44, Hnf4g, Tcp11l1, Tmco4, Cep57, Csnk2a1, Rybp, Pura, Wdfy4, Zfpm2, Ppargc1b, Ube2d1, Ppp1cb, Arhgef37, Edc3,
Mpped1, Mob1b, St8sia3, Zfp784, Ncoa1, Gmfb, Elmo1, Slitrk3, Cadm1, Ubash3b, Btaf1, Esr1, U2af1, Smurf2, Cpd, Kansl1, Denr, Clock, Rab14, Tent2, Mgat4a, Sirt7, Klf6, Prss12, Tmsb4x,
Uhmk1, Egr2, Mtmr10, Arhgap21, Yod1, Dpp4, Rbm24, Gap43, Acvr1, Rab35, Ostf1, Marchf3, Rab11b, Gjd2, Naa15, Syt1, Prr5l, Pcif1, Kdm6b, Mpped2, Ank2, Dusp8, Skida1, Cdk8, Plppr5,
Itpk1, Synj1, Zfp704, Ppp1r9a, Fam43a, Ube2d3, Robo1, Snx27, Doc2b, Pi4k2a, Syncrip, Bahcc1, Hivep1, Atg14, Foxf1, Cacnb2, Gpi1, Akap1, Cyb5r4, Fbxo11, Arl8b, Taf4b, Fbxo28, Lsm14a, Kdm2b,
Rock1, Rbfox2, Pbxip1, Ugcg, Rnpepl1, Sptb, Prkag2, Gdf6, Wdr82, Cdc14a, Arhgap5, Sh2b3, Slc7a11, Mtss2, Ssr1, Ptprm, Erlin1, Klhl18, Cnot6, Prdm15, Cdh20, Dcun1d3, Lcor, Phf3, Rala,
Fchsd1, Gpcpd1, Tnfrsf1b, Gatad2b, Mllt6, Snph, Pcolce2, Ppargc1a, Lypd3, Ptprd, Szrd1, Rsbn1l, Sun2, Adamts18, Ptpn1, Klf4, Nog, Ppp1r12a, A130010J15Rik, Baz2a, Dennd4c, Mdfic, Pou4f2, Arap2, Sh3tc2,
Trps1, Hnrnpr, Nfya, Nr2c2ap, Limd2, Phf20, Sulf1, Cluh, Zfhx3, Tmem63b, Prdm11, Met, Vamp5, Six4, Ypel3, Atxn1l, Ttc19, Kcna1, Usp33, Hhex, Phaf1, Lmbr1l, Pdia3, Cdh7, Lmtk2,
Ddx6, Chchd4, Ccna2, Paqr9, Dcp1a, Zbtb8a, Smad2, Gnpnat1, Phip, Opa1, Mospd1, Stradb, Abca1, 4930523C07Rik, Casr, Ccdc71, Skp1, Tmed7, Fign, Nsd1, Brwd3, Rictor, Taf1d, Camk2a, Slc24a4,
Wnt10b, Tspoap1, Pou3f2, Robo2, Rab12, Rcc2, Taf4, Mtmr9, Txnip, Micall1, Rtn3, Hmgb3, Ralbp1, Tmsb10, Llgl2, Dcp2, Hipk3, Mdga2, Dicer1, Ltbp1, Mdm4, Ube2w, Fbxo33, Ube4b, Tnrc6b,
E2f3, Sox11, Rnf44, Ep300, Efnb2, Mlec, Zfp607a, Ark2n, Akap7, E2f7, Mosmo, Chd7, Lrch1, Ccdc85a, Zbtb20, Med1, Mpp2, Stk38l, Zfp217, Hsp90b1, Msi2, Sgms1, Fubp1, Eps15, B230219D22Rik,
Atp8a1, Tead1, Btbd10, Scaf11, D630045J12Rik, Mitf, Jph3, Zfp618, Rxfp2, Wnt1, Arhgef17, Marchf2, Rmnd5a, Ulk3, Fam184a, Myo9a, Nceh1, Pip4p2, Stxbp5, Zbtb18, Mtif3, Mtf1, Cxxc4, Rnf38, Rps6ka5,
Ormdl1, Gabarapl2, Picalm, Cds1, Mtcl1, Snx2, Chd9, Dynll2, Patl1, Prickle2, Tpp1, Ptpn14, Wwp1, Itga9, Slc24a3, Bcl7a, Spty2d1, Sh3kbp1, Mybl1, Serpine1, Cpeb4, Asb10, Nlk, Rlim, Agfg1,
Gm6133, Abl2, Mier1, Cnr1, Lin28a, Adcy2, Arfgef1, Plcd4

Predicted targets whose best site is 8mer (249):
Sult6b1, Fmr1, Dmxl1, Sgcb, Rc3h2, Vcf1, Tmem54, Zbtb1, Phactr2, Arrdc3, Plaa, Esco1, Heatr3, Arfip1, Znrf1, Btbd3, Cul5, Nptx1, Pnpla6, Bicc1, Csrp2, Tgfbr1, Ankrd29, Dnmt1, Hoxc8,
Uprt, Nfix, Ddx39a, Rnf183, Nol4, S1pr1, Zranb1, Bcl2l11, Eml2, Itga11, Lbr, Arpp19, Atxn1, Stx3, Erbb3, Gm10300, Ccnf, Rph3al, Psmb6, Grik3, Chuk, Neurl4, Otud4, Stard13, Cttnbp2nl,
Tgif2, Fxr1, Prkaa1, Lrp2, Taco1, Hspa4l, Lrrc41, Tmem108, Abcb7, C330018D20Rik, Zfp110, Qki, Mtmr14, Ppp6r1, Ppp1r9b, Masp1, Nrp1, Slc16a6, Atp2b4, Jarid2, Adam22, Errfi1, Fez2, Tmem11, Atp9b,
Adam10, Bmp2k, Gpm6a, Stox2, Vps13c, Ttyh3, Tgfa, Aopep, Jmy, Hecw2, Slc2a1, Zkscan16, Elf5, Map3k9, Srsf11, Ism1, Hnrnpul2, Nras, Atp5f1b, Nptn, Gpr137c, Ndp, Adamts15, Osbpl11, Csf1,
Tgoln1, Ago4, Fbn1, Elavl4, Canx, Pik3r3, Ythdc2, Nat8l, Nr2c1, Mtmr12, Tpbgl, Tomm70a, Eogt, C1galt1, Kat7, Cntn4, Tmem9b, Mnt, Mmd, Ino80, Slf2, Ywhab, D5Ertd579e, Sik1, Cblb,
Nol4l, Ube3b, Tmem266, Rassf8, Ing2, Tbp, Invs, Arel1, Tnpo1, Dock6, Tgfb2, Nhs, Elavl2, Peak1, Dgkq, Xpo4, Hmg20a, Arhgef12, Bbc3, Nat14, Mcc, Kcns2, Zdhhc17, Fbxl19, Gadd45a,
Bach2, Sms, Samtor, Dyrk1b, Dgcr8, Pgbd1, Gfra4, Aldh4a1, Rab7b, Atp7a, Arl6ip1, Prkcz, Ahdc1, Zfyve26, Pten, Slc25a53, Ubap2l, Epha4, Cand1, Stam, Maf1, Hdgfl3, Meox2, Tbl1xr1, Barhl2,
Vav2, Itga5, Mafb, Msantd2, Pag1, Atp11a, Macir, Ajuba, St18, Prune1, Usp7, Nsd2, Esrrg, Lgalsl, Rab34, Rgma, Kpna6, Snn, Pappa, Lipa, Pdk4, Mtdh, Sdk2, Gm9923, Eef1akmt2,
Ap4e1, Zbed4, Trak2, Grin2a, Ago2, Maf, Brpf1, Cdk5r1, Mllt10, Ppp1r10, Tbck, Ca12, Mras, Manba, Lgalsl2, Uhrf1, Col2a1, Mgat5, Usp48, Zcchc2, Epn2, Tnrc6a, Col4a1, Gpatch8, Nrarp,
Npepl1, Med12l, Cep20, B4galt5, Sos1, Kmt2a, Stac2, Ccne1, Tnrc6c, Dedd, Inhbb, Nova1, Usp32, Pea15a, Oxsr1, B4galt1, Cabp7, Cyth3, Cdk19, Ucp3, Itsn2, Plekhh1, Ago1, Mocos
